Organism: Homo sapiens
Source: Harmonizome dataset Pathway Commons Protein-Protein Interactions
Set type: interacting protein
Association: protein-protein associations from low-throughput or high-throughput protein-protein interaction data
Measurement: association by data aggregation

Genes (912):
SHROOM3 POLR3E KARS1 GTF2I VPS33A NPM1 NOLC1 PSPC1 BRIX1 TLN1 HEXIM1 SART1 TJP2 AIMP1 RPN1 HNRNPF RPL26 STK24 MARCKS SMN2 SMU1 MAGEE2 H1-10 GTPBP4 RPS15A
INTS3 CDC27 HNRNPLL RBM12 IPO7 NONO GPKOW POP4 CCT7 SNUPN SCRIB EIF4B LRRC59 LSM14A MAP7 RPP38 RTRAF CCT4 MCM3 LUC7L2 TAF9 RPL13 AP3B1 RPS11 NSUN2
RPL31 EIF2S2 SMCHD1 COPS5 ELAVL1 RPS14 PRPF19 NFIC INTS12 DRG1 PBXIP1 YWHAZ H1-5 SMC2 NUP107 TUBGCP2 PCF11 XPO5 RPL19 PRKDC BBS2 RPL23 ATRX NAA38 EXOC5
PPFIA1 SF3B1 GEMIN4 TRIP12 NR2F6 HNRNPC HLTF MDN1 CWC15 TRMT61A SETX MAD1L1 LNPEP RPS6KB2 KHSRP WDR5 DDX6 MED12L BBS4 DDX41 PPP2R1A HBS1L TUBGCP4 EIF4H SUPT16H
EIF3B RPS3A VRK1 RTCB STRAP SMC4 RUVBL1 HNF4A SRP9 FYTTD1 CDC16 PGD ATM ARFIP1 EIF3G DOCK5 CPSF4 YEATS4 EXOC4 RPS3 ASPH YLPM1 HSPA5 BRD4 PARVA
HKDC1 KHDRBS1 PTBP1 TPX2 CHERP KIF11 SMARCD1 PCBP1 BBS7 HDAC1 SEH1L KMT2D CARD10 TUFM HNRNPA2B1 COPG1 ADNP DDX54 CPSF7 EIF2S1 NF1 TOX4 EIF3L DDX21 RFC3
SPTBN1 NCAPD2 RPS28 LRRC47 NUCLEOLIN UBE2H PRPF6 AKAP8 RARS1 AURKA NCOR1 HNRNPL TANC2 HSPA6 TUBB4B GSPT1 MPP2 KANSL1 CCNB1 ARFGEF2 HAUS7 EHD4 PSMD2 RBM39 GNB3
APC SRSF7 DIAPH3 SMARCAD1 ESF1 EIF2B4 TFB2M GTF2B GUF1 DHX8 DCTN1 MOGS SRSF2 SNRNP200 PPP1CA NACC1 ACTB EXOC3 PAK4 SRRM2 HNRNPR EEFSEC STAG2 GTF3C4 PBRM1
SMC3 AURKB PEG10 ARHGEF1 FEN1 WAPL DPF2 FASTKD2 SNX2 POLR2A XPO6 GRB7 ACTL6A PARP4 RBM15 EXOC7 RPS12 MTA2 ARGLU1 CNOT3 ROCK2 RBM42 IPO5 SREK1 EIF3D
CAPZA1 ILK TRAP1 DHX16 PARP1 SNRPE HSP90AA1 SNRPA1 NR2C2 DDX42 SEPTIN7 ACIN1 U2AF2 NOP56 TNFAIP2 SFI1 GMPS TUBGCP3 SCAF8 RPL8 RNF32-DT HADHB EHMT1 FERMT1 AIMP2
UBL4A SYNCRIP DAZAP1 ORC3 RAC1 CDKN2AIP GAPDH NME2 TPR DIS3 SF3A2 MTA3 YWHAE DNAH1 IARS1 SENP3 CCNT1 EIF3E PSMC2 ABCF3 CCT3 G3BP2 GTF3C2 PRPF40A SRSF11
ANAPC1 RPS8 EXOSC10 INTS1 SMARCB1 MARK2 EWSR1 GTF3C1 IQGAP1 DARS1 DDX39B TJP1 ZC3H4 UHRF1 ZC3H15 ACTR2 HNRNPA3 TSN SSUH2 TARDBP RBBP5 RNMT RBM7 EXOC2 TTK
RPL12 SLIRP FIP1L1 EFTUD2 HNRNPM PPM1D ANAPC7 TAOK1 SNRNP70 PPP2R1B EHHADH DDX47 RACGAP1 POLR3D CKAP5 AP1B1 GTF2E1 MAX MELK IGF2BP2 RBM14 UPF2 LUC7L CHEK1 NSF
RIF1 PSMC5 NRG1 GSDME BAZ1A SUB1 LARS1 RPL22 KTI12 CUL1 SMARCC1 HNRNPK SQSTM1 CNOT12 TUBA4A CPNE3 LIMS1 ILF2 U2AF1 SRSF6 HNRNPDL SRSF3 MTREX SRSF9 SNRPD2
EIF3A UBE2N MATR3 SPEN EXOSC6 HSPD1 DHX15 XRN2 PTBP3 DNAJA1 FUBP1 RFC5 LUC7L3 GNA14 CHCHD1 BLM GTF3C5 EBNA1BP2 TSLIG3A POLR3C IGF2BP3 LMNA BBS1 MACF1 GNAS
COPS3 TMPO CAPRIN1 STAB1 MRE11 EPB41L3 LRWD1 THOC2 MVP DDX1 PRKG1 MORF4L2 MAP2K3 TSG101 OXSR1 HNRNPD INTS13 NSUN5 UBE2S NIPBL TUBG1 NBN POLR2C UBAP2L BTAF1
PICALM LSM7 ROCK1 EPS8L2 DDX19B DYNC1H1 RUVBL2 FASN CCT5 MARS1 API5 SMC1A SEC31B RPL23A GTF3C3 SNRPD3 THRAP3 TUBB1 WDR18 KIF21A UPF1 TRMT1L CDC20 MAP2K4 ERAL1
HIC2 ANAPC2 IGF2BP1 YTHDC2 CAPG VPS36 HMGB2 NARS1 HIRA PRMT1 KPNA1 DDX46 RPS9 TUBA1C MYO15B PUM1 NUP93 SF3B4 YBX3 SHC1 KIFBP GRWD1 CCT2 VASP NDC80
MLKL RPS25 MED16 SNRPB2 UBE2Q1 ETF1 ARAP1 TRIM21 USP48 COPA USP10 CCAR1 HELLS CR2 TCP1 PLRG1 PTBP2 CNOT10 PRKCI BRD8 RAD18 CDK9 HDAC2 FANCI ABT1
OLA1 DNAJC13 NCAPH RPL3 PRP4K POLRMT MAP2K7 RAVER1 CCT8 TIA1 VIM NCOR2 EIF5B MED4 WIZ POLD1 PECR CAND1 UNC45A ECT2 SF3B3 GTPBP1 RPS24 RFC1 UMPS
LAS1L PDLIM7 USP39 DYNC1LI1 ELP1 CDC5L HSPB1 RBM4 PELO RPL7A NMT1 WRNIP1 TARS2 ACTR1A MORF4L1 CDK3 FUS DDX18 ZBTB7C EIF2S3 ARF4 ANLN SNW1 MYBBP1A POLR1C
EPPK1 RBBP4 INTS8 IPO9 EXOSC8 CPSF6 USO1 ASCC3 MRM1 RPS26 EIF3C TAF5L RAD50 EIF3F PELP1 RAD21 SF3A3 PIP4K2A UBE2M DDX23 RANBP2 LMO7 GEMIN6 CPSF2 DCTN2
BID FANCD2 RPL35 SRP14 TAF12 SMARCA2 PSMC1 SNRPA TOP1 ATR HIP1R TLN2 PRPF3 DNM1L ANXA11 SUGT1 SF3B5 DDB1 LSM3 EIF4A1 PDCD6IP SRSF4 RBM10 CHD1L CSTF3
UCHL5 DBR1 LENG9 RPS23 EIF4A2 POLE RPS13 TRMT112 TMEM214 RTCA MCM5 GEMIN5 SND1 PSMC4 HSPA12A RPS19 COPS6 BUB1B EIF3I SYMPK ASF1A SRP19 CNOT1 RPS18 U2SURP
PWP1 G3BP1 H4C6 DNM2 PSMC3 IK NUP37 RBBP7 PAXIP1 HRAS PUF60 QARS KIF4A SUPV3L1 SRP68 RPS2 SNAPC4 DTYMK HNRNPAB TUBB UBC AHNAK RNF5 FXR1 CHD8
TAF15 LSM2 MAP4 DOCK8 FN1 ALYREF DIAPH1 PUM2 PKN2 PUS1 NCAPG NR2F2 SEC23B POLR2E EIF4A3 MED12 CHD7 SMARCC2 PSMD3 PSTPIP2 BCL7C ACTA1 CTTN TUBB3 HARS1
RPLP0 RPL36 PCNT DOCK2 EEF1A1 PARVB METTL1 GRB2 RPS4X DYNC1LI2 NUDC NXF1 KPNA2 NUP153 PRKAG1 DDX17 EIF3H GOLGB1 PSMD1 LRRC1 EPRS1 RNF17 SNRPD1 RPP30 HSPA9
PSMD11 PABPN1 MSH6 ABCF1 PRPF31 XRCC6 THOC1 MAP4K4 DSP AFG2B HARS2 ENAH PPARG SRRM1 PHGDH YY1 RPS10 ERCC1 BZW1 RCOR1 COPB1 ZC3HC1 DNAJC9 NAT10 LRPPRC
PUS7 ACTG1 NCOA6 CSE1L PABPC1 SRSF1 DIDO1 SRSF5 TFPI BUB1 PSMD13 CLINT1 MRPS12 TRIM28 VPS33B EML4 NELFCD KIF2C SFPQ CNP ZMYND8 SIN3A DHX9 EEF1E1 DDX5
CPSF3 RPL4 USP24 WNK1 TRUB1 IMP3 CCT6A SUMO1 SMURF2 PLEC DEPDC7 CDK12 SERBP1 APBB1IP GCN1 CDK1 AQR EHD1 ARHGEF2 FAF1 TIAL1 CTNNA1 CHD4 NARS2 ILF3
MSH2 WDR33 MLH1 PAK1 HNRNPH1 GPS2 POGZ RPS6KA4 ELF2 CHD3 ARCN1 SEPTIN9 MAGED2 MTDH RIOK1 RBM17 PURA LSM1 RFC4 DDX3X DHX38 NUDT21 BCAS2 SF3B2 CDC73
LSM6 CSDE1 ORC2 SRRT NUP155 BRD2 TRMT6 BRD7 RPL24 PLK1 BCLAF1 THUMPD1 SRP54 PEG3 RPS7 PFKM SSBP1 RNF2 NELFB PES1 RPS6 UBN1 SEC23A ITPK1 PSMC6
LDLRAP1 RANGAP1 DDX19A GATAD2B LRRC40 EIF2D SMARCA5 RBM45 AFG2A ADD3 PNN RFC2 EMG1 COPG2 ARID1A COPB2 HSP90AB1 ANXA7 POLR3A PFN2 HNRNPA0 SNRPC SEC24C MAP2K2 PFKP
SCYL2 MBD3 NOP9 SMARCE1 SF3A1 PRCC ERCC6L UBA5 ZNF326 NUF2 CLP1 NIBAN2 STAG1 CLASP1 RING1 SNX12 EXOC1 NOC4L TRRAP RAE1 TUBA3E ATIC ARF5 RPL38 RXRB
CTNND1 SRP72 ETV6 TNPO1 LONP1 SHOC2 DMAP1 KDM1A BYSL BZW2 HSPA8 RNF130 DOCK1 KNL1 VCP HUWE1 KIF27 FBL PRPF8 INTS6 HNRNPU PCBP2 ZNF638 GATAD2A CDC23
DUS3L EDC4 DDX39A METTL13 RBMX PSMD12 PKP3 SNRNP40 HTATSF1 HNRNPA1 CPSF1 HSP90B1 TRIM25 THAP1 KPNB1 BUB3 VPS51 GULP1 TMOD3 RFX1 SPATS2L PIK3R4 SPTAN1 RFX5 XRCC5
HDLBP CSK BABAM1 MYH9 TRIP13 EIF4G2 NFKB2 TWF1 TBL1XR1 CIRBP STAT3 RALY

Gene list: FHOD1
formin homology 2 domain containing 1. This gene encodes a protein which is a member of the formin/diaphanous family of proteins. The gene is ubiquitously expressed but is found in abundance in the spleen. The encoded protein has sequence homology to diaphanous and formin proteins within the Formin Homology (FH)1 and FH2 domains. It also contains a coiled-coil domain, a collagen-like domain, two nuclear localization signals, and several potential PKC and PKA phosphorylation sites. It is a predominantly cytoplasmic protein and is expressed in a variety of human cell lines. [provided by RefSeq, Jul 2008] (NCBI Entrez Gene Database, 29109)
Link: http://www.ncbi.nlm.nih.gov/gene/29109
